pancreas regeneration (GO:1990798)
Danio rerio, FishEnrichr library GO Biological Process 2018

Set type: genes annotated to a Gene Ontology biological process

Genes (20):
adamts9, alms1, c2cd4a, camk1da, cdkal1, fhl1b, fitm2, gck, gckr, glis3, hnf1ba, hnf4a, ide, klhl42, notch2, pax4, pepd, srebf1, thada, wfs1b
